germ-line stem-cell niche homeostasis
Drosophila melanogaster, Gene Ontology annotations

A homeostatic process involved in the maintenance of an internal steady state within the germ-line stem-cell niche. This includes control of cellular proliferation and death and control of metabolic function that allows the niche to continue to function. A gem-line stem-cell niche is an anatomical structure that regulates how germ-line stem-cells are used and saves them from depletion.

Identifier: GO:0060250
Synonyms: germ-line stem-cell niche maintenance; maintenance of germ line stem cell niche; maintenance of germ line stem-cell niche; maintenance of germ-line stem cell niche; maintenance of germ-line stem-cell niche
Parent terms: is a anatomical structure homeostasis
Aspect: biological process
Evidence codes: IGI genetic interaction; IMP mutant phenotype

Genes annotated directly (26):
- dsh (dishevelled): involved in, IMP PMID:26452202
- Imp (IGF-II mRNA-binding protein): involved in, IMP PMID:22660319
- RanBPM (Ran-binding protein M): involved in, IMP PMID:18762575
- Ilp2 (Insulin-like peptide 2): involved in, IMP PMID:19136634
- InR (Insulin-like receptor): involved in, IMP PMID:19136634; IMP PMID:29549109
- Wnt4 (Wnt oncogene analog 4): involved in, IMP PMID:26452202
- CG46339 (uncharacterized protein): involved in, IMP PMID:26440886
- boss (bride of sevenless): involved in, IMP PMID:17609117
- fz (frizzled): involved in, IMP PMID:26452202
- Wnt2 (Wnt oncogene analog 2): involved in, IMP PMID:26452202
- DIP1 (DISCO Interacting Protein 1): involved in, IMP PMID:28970471
- arm (armadillo): involved in, IMP PMID:26452202
- asRNA:ASTR (Antisense transcript of Rga): involved in, IMP PMID:28970471
- shv (shriveled): involved in, IMP PMID:27191715
- mir-let7 (let-7): acts upstream of negative effect, IMP PMID:22660319
- lin-28 (lin-28): involved in, IMP PMID:30713156
- sisRNA:1 (stable intronic sequence RNA 1): involved in, IMP PMID:28970471
- Ote (Otefin): involved in, IMP PMID:27174470
- sev (sevenless): involved in, IMP PMID:17609117
- N (Notch): involved in, IMP PMID:25521289
- Mgtor (Megator): involved in, IMP PMID:26714316
- upd1 (unpaired 1): involved in, IGI with Imp PMID:22660319
- fz2 (frizzled 2): involved in, IMP PMID:26452202
- tai (taiman): involved in, IMP PMID:21423150
- chico (chico): involved in, IMP PMID:19136634
- mir-125 (mir-125 stem loop): involved in, IMP PMID:29361571
